Compounds and their targets, DGIdb
Organism: Homo sapiens

TOPOISOMERASE-II INHIBITOR: PIK3CB (NCI)
SAR-260301: PIK3CB (inhibitor; ChEMBL)
BAY-1082439: PIK3CB (inhibitor; ChEMBL, TTD); PIK3CA (inhibitor; ChEMBL)
COMPOUND 20F [PMID: 28520415]: PIK3CB (inhibitor; GuideToPharmacology); PIK3CD (inhibitor; GuideToPharmacology)
GS-9901: PIK3CD (TTD)
XL-499: PIK3CD (TTD)
PI3K-DELTA INHIBITOR AMG 319: PIK3CD (TTD); BTK (TTD)
Pyrrolo[2,3-d]pyrimidine derivative 28: PIK3CD (TTD); BTK (TTD)
INCB-40093: PIK3CD (inhibitor; ChEMBL)
AMG-319: PIK3CD (inhibitor; ChEMBL)
GSK-2269557: PIK3CD (inhibitor; ChEMBL)
CAL-263: PIK3CD (inhibitor; ChEMBL); PIK3CG (inhibitor; ChEMBL)
PARSACLISIB: PIK3CD (inhibitor; ChEMBL, GuideToPharmacology, TTD)
COMPOUND (S)-29 [PMID: 37606563]: PIK3CD (inhibitor; GuideToPharmacology)
IC-87114: PIK3CD (inhibitor; GuideToPharmacology)
LINPERLISIB: PIK3CD (inhibitor; GuideToPharmacology)
GSK2292767: PIK3CD (inhibitor; GuideToPharmacology)
PI-3065: PIK3CD (inhibitor; GuideToPharmacology); PIK3CB (inhibitor; GuideToPharmacology)
ROGINOLISIB: PIK3CD (modulator; GuideToPharmacology)
PIK-108: PIK3CD (modulator; GuideToPharmacology); PIK3CA (modulator; GuideToPharmacology); PIK3CB (modulator; GuideToPharmacology)
RECOMBINANT THYROID-STIMULATING HORMONE: PIK3CG (NCI)
TYRPHOSTIN A25: PIK3CG (NCI); PRL (NCI)
PI3K P110BETA/DELTA INHIBITOR KA2237: PIK3CG (TTD)
CLR-1404: PIK3CG (TTD)
PAN-PI3K INHIBITOR CLR457: PIK3CG (TTD)
P-7170: PIK3CG (TTD)
IOPOFOSINE: PIK3CG (TTD)
GDC-0980/RG7422: PIK3CG (TTD); MTOR (TTD)
UMBRALISIB: PIK3CG (TTD); PIK3CD (inhibitor; GuideToPharmacology, TTD); CSNK1E (inhibitor; GuideToPharmacology)
RP-6530: PIK3CG (inhibitor; ChEMBL); PIK3CD (inhibitor; ChEMBL)
CZC 24832: PIK3CG (inhibitor; GuideToPharmacology)
AMDIZALISIB: PIK3CG (inhibitor; GuideToPharmacology); PIK3CB (inhibitor; GuideToPharmacology); PIK3CD (inhibitor; GuideToPharmacology)
LAM-002: PIKFYVE (TTD)
APILIMOD MESYLATE: PIKFYVE (inhibitor; ChEMBL, TTD)
BAS 8770945: PIM1 (DTC)
BAS-8770951: PIM1 (DTC)
BAS-8770938: PIM1 (DTC)
BAS-8770931: PIM1 (DTC); EHMT2 (DTC)
CXR-1002: PIM1 (TTD)
SEL-24: PIM1 (TTD)
